Organism: Danio rerio
Source: singleCellBase
Tissue: Embryos

Markers, PMID 31782996 (3):
- aox5 (aldehyde oxidase 5)
- plin6 (perilipin 6)
- cax1 (cation/H+ exchanger protein 1)

Cell type: Xanthophores, Embryos
Papers: A single-cell transcriptome atlas for zebrafish development
